GO term: embryonic morphogenesis
Species: Arabidopsis thaliana
Database: Gene Ontology annotations
Description: The process in which anatomical structures are generated and organized during the embryonic phase. The embryonic phase begins with zygote formation. The end of the embryonic phase is organism-specific. For example, it would be at birth for mammals, larval hatching for insects and seed dormancy in plants.
Identifier: GO:0048598
Synonyms: embryonic anatomical structure morphogenesis
Parent terms: is a anatomical structure morphogenesis; part of embryo development
Child terms with annotated genes: gastrulation (3); embryonic shoot morphogenesis (1); embryonic root morphogenesis (3); embryo sac morphogenesis (3); cotyledon morphogenesis (25); zygote elongation (2)
Aspect: biological process
Evidence codes: IMP mutant phenotype

Genes annotated directly (4):
- TOC75-III (translocon at the outer envelope membrane of chloroplasts 75-III): acts upstream of or within, IMP PMID:15908591
- AT4G32460 (choice-of-anchor C domain protein, putative (Protein of unknown function, DUF642)): involved in, IMP PMID:29137987
- PEX12 (peroxin-12): acts upstream of or within, IMP PMID:16113209
- EMB3114 (Mitochondrial transcription termination factor family protein): acts upstream of or within, IMP PMID:31334862

Further genes annotated to more specific terms (37):
ABCG11, ABCG14, ABCG9, AN, AT1G60460, AT2G32280, AT2G33160, AT4G18570, AT5G19730, AT5G22720, AT5G41920, ATHB13, BLI, BRCA2(IV), BS1, CVP2, DOT1, DOT2, DOT3, DOT4, DOT5, GSO1, IAA20, LAX2, MYB36,
NMT1, NUC-L1, OPS, PFS2, PIN1, SSP, TAA1, TAR1, TAR2, TCP4, TIL1, WOL
